Transcription factor: ZNF32 (zinc finger protein 32)
Species: Homo sapiens
Database: ChEA3 tissue library, retina
Content: genes co-expressed with the factor in samples of this tissue

Co-expressed genes (300):
ING4, GSTA4, TMEM216, RNF5, TMEM254, PRUNE1, SLC35A1, RPS27, RPL30, ELP1, IL11RA, RBM4, DNALI1, RPL7, THYN1, EIF2B5, ACRBP, RBM4B, PAN2, ZBTB5, ZSCAN26, RTL5, RBP1, USP21, MTSS1,
RPL22, ZNF691, SMIM20, PATZ1, RPS3A, WDR6, UBE2E3, OCIAD1, ZNF189, COMMD2, SETDB1, CFDP1, RPS24, ZNF22, RWDD3, RNF130, COMMD3, VDAC3, TBPL1, RP11-572P18.1, ACAD8, LAMTOR3, ZNF512, RP11-79D8.2, ZNF436,
MTERF2, MAGEH1, RPL24, ELMOD2, RSPH14, ANAPC13, TSPYL4, ZNF322, GPX7, YAE1, BRF2, NYNRIN, SLC25A29, CXCR4, PLPP5, CZIB, MARCKSL1, DTX3, TSPYL3, GDF11, EPX, RPL37A, DYNLT1, TMEM198B, EIF3L,
CCDC167, TRO, RPS11, TAF11, PGBD3, ZNF211, RPL35A, AC109829.1, SULT1A3, VPS52, HSBP1, DENND2A, PLEKHH1, SRSF8, WDR82, EIF4A2, PDIA2, RP11-468E2.1, ZNF140, IFT122, DCTN4, PHC1, SEMA4G, LYSMD1, RCBTB2,
DRAM2, TM6SF2, DXO, THAP12, FAM241B, RPL11, RRAGB, EIF3E, RPL34, SATB1, GTF2B, RP11-281O15.7, TDRP, ZDHHC11B, EFS, VANGL2, MARCHF8, ZNF671, MACROH2A2, ZNF627, ZSCAN21, MYCL, KLHL7, CDK3, PDCL3P4,
ZBED5, NDUFA10, EBAG9, RBIS, DTX4, ZSCAN9, ACTR10, ZBTB26, AAAS, PPP2R3C, NELL2, RPL5, GFOD3P, RPS27A, GLDC, RPS13, EIF3H, CHRNA3, WASH6P, VPS41, VTA1, ZNF222, ANKRD49, ZNF502, RP11-677M14.5,
RPL39, NUS1P2, PFDN5, COPZ1, SALL2, AGER, TSTD2, NPR2, MEAF6, PIGY, SLC35E2B, ARMH1, MAGED4B, UBE2R2, ZKSCAN7, RP11-949J7.8, GALT, RP5-981L23.2, RAB33A, CERS6, ZBTB9, ZNF3, ATP6V1G1, IP6K2, WDR48,
PPOX, BEND5, ESD, ATAT1, PI4KAP2, GPR27, CSRNP2, CA14, CES5AP1, KIF21B, ANXA9, ZNF10, SVBP, MAB21L1, PEX11B, KLHL9, LRP8, CRIP3, ATP5MC2, ACADM, LMBRD1, GPR173, VPS72, RP11-168A11.4, CTNND2,
RP4-665N4.4, RALGDS, MEX3A, CYP39A1, ERMARD, TSNAXIP1, TMEM167A, CHKB, MTFR1L, SIAH1, CCL27, TRAM1L1, CETN3, POMT2, HADH, ANKRA2, APEX1, NPIPP1, MT-CO3, NPRL2, IPO5P1, METTL18, ASTE1, GABARAP, SNCA,
CYCSP34, MAGED4, TMEM178A, CNKSR1, ZNF763, LETMD1, AMZ2P1, MMUT, RPL23AP49, UFC1, ENOX1, IFT27, RPL6, SRSF5, LZTFL1, HNRNPA1L2, RCHY1, VPS45, BDH2, ADHFE1, CMTR1, DYNC2LI1, CFAP90, RP11-96L14.8, ZCCHC3,
PJA1, TMEM260, RBM5, TMEM218, SUPT7L, GSPT2, EXD2, RSPH9, MSANTD4, SHLD1, PEX2, SPCS2, EFCAB7, PCDHB15, CLK2, BTF3L4, ZNF664, KLHDC10, ZNF821, METTL9, SPIN1, SERP2, ING3, RPS23, PIGF,
ZNF251, NR2E1, FNBP1L, ADAM1A, CEP68, ZNF84, CTD-2369P2.12, ZBTB12, RPL32, MRPS14, SLC25A27, CSTF2T, RAF1, RPS6, ZNF804A, ZFP37, WDR19, DCTN6, GTF2IP4, MEST, PBX2, CYP4F25P, CREB3L4, ACP1, AC006116.22
